Organism: Homo sapiens
Source: miEAA, GO Annotations indirect mature

microRNAs (641):
hsa-miR-6780a-5p, hsa-miR-6756-5p, hsa-miR-101-3p, hsa-miR-4659b-3p, hsa-miR-6512-5p, hsa-miR-6836-3p, hsa-miR-346, hsa-miR-7155-5p, hsa-miR-181d-5p, hsa-miR-483-3p, hsa-miR-6812-5p, hsa-miR-410-3p, hsa-miR-139-3p, hsa-miR-34c-5p, hsa-miR-4469, hsa-miR-4722-5p, hsa-miR-4786-3p, hsa-miR-6516-5p, hsa-miR-941, hsa-miR-3675-3p, hsa-miR-302f, hsa-miR-4685-3p, hsa-miR-455-5p, hsa-miR-6077, hsa-miR-6129,
hsa-miR-548am-5p, hsa-miR-6890-5p, hsa-miR-4267, hsa-miR-527, hsa-miR-3663-5p, hsa-miR-99a-5p, hsa-miR-195-5p, hsa-miR-7977, hsa-miR-940, hsa-miR-6130, hsa-miR-6799-5p, hsa-miR-3976, hsa-miR-612, hsa-miR-1270, hsa-miR-7150, hsa-miR-486-3p, hsa-miR-1343-3p, hsa-miR-377-5p, hsa-miR-194-3p, hsa-miR-6842-5p, hsa-miR-199a-5p, hsa-miR-1266-3p, hsa-miR-3187-5p, hsa-miR-7110-5p, hsa-miR-1233-5p,
hsa-miR-3974, hsa-miR-26a-5p, hsa-miR-935, hsa-miR-8485, hsa-miR-548j-5p, hsa-miR-6852-5p, hsa-miR-4262, hsa-miR-320a-3p, hsa-miR-4488, hsa-miR-6788-5p, hsa-miR-548aj-5p, hsa-miR-338-5p, hsa-miR-4789-3p, hsa-miR-548a-5p, hsa-miR-548as-5p, hsa-miR-1827, hsa-miR-455-3p, hsa-miR-92a-2-5p, hsa-miR-16-5p, hsa-miR-1285-5p, hsa-miR-4644, hsa-miR-3139, hsa-miR-99b-5p, hsa-miR-345-5p, hsa-miR-5189-5p,
hsa-miR-377-3p, hsa-miR-4722-3p, hsa-miR-4681, hsa-miR-543, hsa-miR-4531, hsa-miR-4282, hsa-miR-4797-5p, hsa-miR-9500, hsa-miR-3606-5p, hsa-miR-548c-3p, hsa-miR-6778-3p, hsa-miR-671-5p, hsa-miR-3187-3p, hsa-miR-890, hsa-miR-202-5p, hsa-miR-6131, hsa-miR-759, hsa-miR-6791-3p, hsa-miR-106a-3p, hsa-miR-6888-5p, hsa-miR-183-5p, hsa-miR-3154, hsa-miR-5187-3p, hsa-miR-4482-3p, hsa-miR-4474-5p,
hsa-miR-372-5p, hsa-miR-593-5p, hsa-miR-8067, hsa-miR-6883-3p, hsa-miR-423-3p, hsa-miR-500b-3p, hsa-miR-6846-5p, hsa-miR-582-5p, hsa-miR-181c-5p, hsa-miR-548at-5p, hsa-miR-6768-3p, hsa-miR-106b-5p, hsa-miR-4325, hsa-miR-6512-3p, hsa-miR-4272, hsa-miR-4494, hsa-miR-127-5p, hsa-miR-4437, hsa-miR-4257, hsa-miR-548ar-5p, hsa-miR-4647, hsa-miR-548au-3p, hsa-miR-548l, hsa-miR-425-5p, hsa-miR-221-3p,
hsa-miR-4650-3p, hsa-miR-1304-5p, hsa-miR-6798-5p, hsa-miR-3689a-3p, hsa-miR-548aj-3p, hsa-miR-4502, hsa-miR-4728-5p, hsa-miR-3934-5p, hsa-miR-6747-5p, hsa-miR-361-5p, hsa-miR-548h-5p, hsa-miR-1468-3p, hsa-miR-19a-3p, hsa-miR-4776-3p, hsa-miR-6741-3p, hsa-miR-509-5p, hsa-miR-513a-3p, hsa-miR-6806-3p, hsa-miR-8055, hsa-let-7i-5p, hsa-miR-3149, hsa-miR-383-3p, hsa-miR-942-3p, hsa-miR-4641, hsa-miR-6079,
hsa-miR-3529-5p, hsa-miR-615-3p, hsa-miR-577, hsa-miR-4311, hsa-miR-3689c, hsa-miR-199a-3p, hsa-miR-3924, hsa-miR-6832-5p, hsa-miR-6758-3p, hsa-miR-5087, hsa-miR-548ak, hsa-miR-6895-3p, hsa-miR-379-5p, hsa-miR-5681a, hsa-miR-613, hsa-miR-608, hsa-miR-155-5p, hsa-miR-15b-5p, hsa-miR-320b, hsa-miR-4418, hsa-miR-708-5p, hsa-miR-6883-5p, hsa-miR-6856-5p, hsa-miR-620, hsa-miR-3646,
hsa-miR-6752-3p, hsa-let-7g-5p, hsa-miR-92a-3p, hsa-miR-6758-5p, hsa-miR-3665, hsa-miR-6726-3p, hsa-miR-548a-3p, hsa-miR-7113-3p, hsa-miR-1324, hsa-miR-551b-5p, hsa-miR-548b-3p, hsa-miR-142-3p, hsa-miR-324-5p, hsa-miR-4659a-3p, hsa-miR-4463, hsa-miR-15a-5p, hsa-miR-6835-5p, hsa-miR-6858-5p, hsa-miR-519d-3p, hsa-miR-92b-3p, hsa-miR-744-5p, hsa-miR-1229-3p, hsa-miR-6828-5p, hsa-miR-4496, hsa-miR-1304-3p,
hsa-miR-6124, hsa-miR-202-3p, hsa-miR-600, hsa-miR-651-5p, hsa-miR-185-3p, hsa-miR-596, hsa-miR-877-3p, hsa-miR-6893-5p, hsa-miR-1273h-5p, hsa-miR-4500, hsa-miR-4999-3p, hsa-miR-4674, hsa-miR-125a-3p, hsa-miR-4304, hsa-miR-661, hsa-miR-200b-3p, hsa-miR-1257, hsa-miR-6829-3p, hsa-miR-5582-5p, hsa-miR-6830-5p, hsa-miR-548i, hsa-miR-331-3p, hsa-miR-4427, hsa-miR-4284, hsa-miR-548ay-5p,
hsa-miR-5579-5p, hsa-let-7b-5p, hsa-miR-320e, hsa-miR-10a-5p, hsa-miR-27b-5p, hsa-miR-6878-5p, hsa-miR-548j-3p, hsa-miR-769-5p, hsa-miR-548e-3p, hsa-miR-28-5p, hsa-miR-30c-5p, hsa-miR-125b-5p, hsa-miR-4536-5p, hsa-miR-30b-5p, hsa-miR-6785-5p, hsa-miR-561-3p, hsa-miR-559, hsa-miR-324-3p, hsa-miR-4480, hsa-miR-6511a-5p, hsa-miR-3129-5p, hsa-miR-3605-5p, hsa-miR-4458, hsa-miR-488-3p, hsa-miR-449a,
hsa-miR-802, hsa-miR-153-5p, hsa-miR-8085, hsa-miR-545-3p, hsa-miR-301b-5p, hsa-miR-485-5p, hsa-miR-100-5p, hsa-miR-4435, hsa-miR-6778-5p, hsa-miR-651-3p, hsa-miR-6737-5p, hsa-miR-505-5p, hsa-miR-7843-3p, hsa-miR-3679-5p, hsa-miR-6783-5p, hsa-miR-30c-1-3p, hsa-miR-149-5p, hsa-miR-181a-5p, hsa-miR-301a-5p, hsa-miR-539-3p, hsa-miR-657, hsa-miR-190a-3p, hsa-miR-1224-5p, hsa-miR-764, hsa-miR-548f-3p,
hsa-miR-548w, hsa-let-7c-5p, hsa-miR-25-3p, hsa-miR-185-5p, hsa-miR-1277-5p, hsa-miR-1-5p, hsa-miR-6848-3p, hsa-miR-17-5p, hsa-miR-766-3p, hsa-miR-378a-3p, hsa-miR-622, hsa-miR-6760-5p, hsa-miR-4512, hsa-miR-411-5p, hsa-miR-3612, hsa-miR-431-3p, hsa-miR-548u, hsa-miR-3115, hsa-let-7f-5p, hsa-miR-4653-5p, hsa-miR-4465, hsa-miR-3145-5p, hsa-miR-5571-5p, hsa-miR-10b-5p, hsa-miR-548y,
hsa-miR-1307-3p, hsa-miR-646, hsa-miR-219b-3p, hsa-miR-337-3p, hsa-miR-548o-5p, hsa-miR-20a-5p, hsa-miR-4715-3p, hsa-miR-3153, hsa-miR-6499-3p, hsa-miR-3152-5p, hsa-miR-93-5p, hsa-miR-424-5p, hsa-miR-4748, hsa-miR-7161-5p, hsa-miR-6832-3p, hsa-miR-432-5p, hsa-miR-6890-3p, hsa-miR-548az-3p, hsa-miR-7159-3p, hsa-miR-7110-3p, hsa-miR-6731-5p, hsa-miR-548am-3p, hsa-miR-4482-5p, hsa-miR-6720-5p, hsa-miR-6848-5p,
hsa-miR-1252-3p, hsa-miR-4464, hsa-miR-7106-5p, hsa-miR-548x-3p, hsa-miR-449b-5p, hsa-miR-323a-5p, hsa-miR-24-3p, hsa-miR-216b-3p, hsa-miR-539-5p, hsa-miR-218-5p, hsa-miR-4433a-3p, hsa-miR-641, hsa-miR-4478, hsa-miR-3921, hsa-miR-500a-5p, hsa-miR-548p, hsa-miR-3919, hsa-miR-4526, hsa-miR-4689, hsa-miR-3929, hsa-miR-142-5p, hsa-miR-6885-3p, hsa-miR-5008-5p, hsa-miR-18a-5p, hsa-miR-6742-3p,
hsa-miR-7704, hsa-miR-18a-3p, hsa-miR-6753-5p, hsa-miR-335-5p, hsa-miR-6751-5p, hsa-miR-3185, hsa-miR-6779-5p, hsa-miR-4433b-3p, hsa-miR-6845-3p, hsa-miR-20b-3p, hsa-miR-6860, hsa-miR-367-3p, hsa-miR-129-5p, hsa-miR-6805-3p, hsa-miR-4733-3p, hsa-miR-181b-5p, hsa-miR-548ae-5p, hsa-miR-6824-5p, hsa-miR-7703, hsa-miR-8066, hsa-miR-362-3p, hsa-miR-588, hsa-miR-5586-3p, hsa-miR-5088-3p, hsa-miR-548f-5p,
hsa-miR-5580-3p, hsa-miR-6867-3p, hsa-miR-4675, hsa-miR-6843-3p, hsa-miR-5197-5p, hsa-miR-130b-5p, hsa-miR-149-3p, hsa-miR-6803-5p, hsa-miR-4701-5p, hsa-miR-4772-5p, hsa-miR-4710, hsa-miR-6875-3p, hsa-miR-4451, hsa-miR-650, hsa-miR-4753-5p, hsa-miR-4440, hsa-miR-3192-5p, hsa-miR-363-3p, hsa-miR-548au-5p, hsa-miR-378a-5p, hsa-miR-653-3p, hsa-miR-548ar-3p, hsa-miR-4680-3p, hsa-miR-548b-5p, hsa-miR-3660,
hsa-miR-6781-5p, hsa-miR-4287, hsa-miR-34a-5p, hsa-miR-29c-3p, hsa-miR-4802-3p, hsa-miR-23b-3p, hsa-miR-2115-3p, hsa-miR-4707-3p, hsa-miR-6133, hsa-miR-589-3p, hsa-miR-548aq-5p, hsa-miR-373-5p, hsa-miR-876-3p, hsa-miR-4533, hsa-miR-4638-5p, hsa-miR-4664-5p, hsa-miR-3915, hsa-miR-1184, hsa-miR-4768-3p, hsa-miR-30c-2-3p, hsa-miR-6089, hsa-miR-6716-5p, hsa-miR-3973, hsa-miR-873-3p, hsa-miR-580-5p,
hsa-miR-7851-3p, hsa-miR-629-3p, hsa-miR-6510-5p, hsa-miR-4697-5p, hsa-miR-1-3p, hsa-miR-6800-5p, hsa-miR-383-5p, hsa-miR-490-3p, hsa-miR-192-5p, hsa-miR-6776-3p, hsa-miR-206, hsa-miR-6719-3p, hsa-miR-509-3-5p, hsa-miR-5691, hsa-miR-215-5p, hsa-miR-5690, hsa-miR-186-5p, hsa-miR-2681-5p, hsa-miR-378c, hsa-miR-378g, hsa-miR-6854-5p, hsa-miR-6884-5p, hsa-miR-548ax, hsa-miR-4447, hsa-miR-6790-3p,
hsa-miR-124-3p, hsa-miR-1276, hsa-miR-548ae-3p, hsa-miR-548d-5p, hsa-miR-3925-5p, hsa-miR-1237-5p, hsa-miR-4328, hsa-miR-6752-5p, hsa-miR-4651, hsa-miR-505-3p, hsa-miR-433-5p, hsa-miR-340-5p, hsa-miR-583, hsa-miR-548m, hsa-miR-4772-3p, hsa-miR-7112-5p, hsa-let-7c-3p, hsa-miR-19b-3p, hsa-miR-20b-5p, hsa-miR-6849-3p, hsa-miR-652-3p, hsa-miR-665, hsa-miR-5003-5p, hsa-miR-196a-3p, hsa-miR-6504-3p,
hsa-miR-548ao-5p, hsa-miR-199b-5p, hsa-miR-1245b-3p, hsa-miR-193b-3p, hsa-miR-5590-3p, hsa-miR-98-5p, hsa-miR-1910-3p, hsa-miR-6734-3p, hsa-miR-6733-5p, hsa-miR-197-3p, hsa-miR-4635, hsa-miR-6817-3p, hsa-miR-6730-3p, hsa-miR-3606-3p, hsa-miR-3175, hsa-miR-526b-5p, hsa-miR-6782-5p, hsa-miR-6792-5p, hsa-miR-222-3p, hsa-miR-6730-5p, hsa-miR-371a-5p, hsa-miR-33a-3p, hsa-miR-423-5p, hsa-miR-484, hsa-miR-421,
hsa-miR-4742-3p, hsa-miR-939-3p, hsa-miR-8087, hsa-miR-1297, hsa-miR-4717-3p, hsa-miR-7109-3p, hsa-miR-6871-5p, hsa-miR-7162-3p, hsa-miR-93-3p, hsa-miR-3163, hsa-miR-4472, hsa-miR-6747-3p, hsa-miR-655-5p, hsa-miR-4426, hsa-miR-518a-5p, hsa-miR-605-3p, hsa-miR-6873-3p, hsa-miR-548ap-5p, hsa-miR-130b-3p, hsa-miR-4703-3p, hsa-miR-2467-3p, hsa-miR-3928-5p, hsa-miR-4709-3p, hsa-miR-6821-3p, hsa-miR-27b-3p,
hsa-miR-342-3p, hsa-miR-1180-3p, hsa-miR-30a-5p, hsa-miR-7160-5p, hsa-miR-3622b-5p, hsa-miR-3714, hsa-miR-3130-3p, hsa-miR-3191-5p, hsa-miR-6739-5p, hsa-miR-7844-5p, hsa-miR-615-5p, hsa-miR-6766-5p, hsa-miR-30b-3p, hsa-miR-1260b, hsa-miR-1260a, hsa-miR-199b-3p, hsa-miR-3617-5p, hsa-miR-3194-3p, hsa-miR-548ah-3p, hsa-miR-151a-5p, hsa-miR-4256, hsa-miR-3613-5p, hsa-miR-670-5p, hsa-miR-329-3p, hsa-miR-6808-5p,
hsa-miR-6838-5p, hsa-miR-4755-3p, hsa-miR-616-5p, hsa-miR-95-5p, hsa-miR-205-5p, hsa-miR-1185-5p, hsa-miR-3680-5p, hsa-miR-6819-5p, hsa-miR-548bb-5p, hsa-miR-5585-5p, hsa-miR-4662b, hsa-miR-21-5p, hsa-miR-6891-5p, hsa-miR-3123, hsa-miR-6750-3p, hsa-miR-1227-3p, hsa-miR-503-5p, hsa-miR-23a-3p, hsa-miR-3202, hsa-miR-3689b-3p, hsa-miR-497-5p, hsa-miR-3672, hsa-miR-4666a-5p, hsa-miR-624-3p, hsa-miR-107,
hsa-miR-29b-3p, hsa-miR-548n, hsa-miR-5011-5p, hsa-miR-548ad-5p, hsa-miR-376c-3p, hsa-miR-6513-3p, hsa-miR-6771-3p, hsa-miR-548aw, hsa-miR-32-5p, hsa-miR-548aq-3p, hsa-miR-8068, hsa-miR-548g-5p, hsa-miR-6508-5p, hsa-miR-6877-5p, hsa-miR-4741, hsa-miR-4684-5p, hsa-miR-371b-5p, hsa-miR-4503, hsa-let-7d-5p, hsa-miR-508-5p, hsa-miR-6127, hsa-miR-513c-3p, hsa-miR-6783-3p, hsa-miR-3173-3p, hsa-miR-6807-5p,
hsa-miR-145-5p, hsa-miR-7156-3p, hsa-miR-432-3p, hsa-let-7a-5p, hsa-miR-873-5p, hsa-miR-192-3p, hsa-miR-146a-3p, hsa-miR-1285-3p, hsa-miR-7850-5p, hsa-miR-1250-3p, hsa-miR-6727-3p, hsa-miR-548ab, hsa-miR-4510, hsa-miR-4252, hsa-miR-4668-5p, hsa-miR-342-5p, hsa-miR-4524b-5p, hsa-miR-4524a-5p, hsa-miR-6086, hsa-miR-3130-5p, hsa-miR-5582-3p, hsa-miR-483-5p, hsa-miR-454-5p, hsa-miR-7159-5p, hsa-miR-6864-3p,
hsa-let-7e-5p, hsa-miR-548x-5p, hsa-miR-31-5p, hsa-miR-4709-5p, hsa-miR-409-3p, hsa-miR-138-2-3p, hsa-miR-6873-5p, hsa-miR-3908, hsa-miR-4537, hsa-miR-26b-5p, hsa-miR-5680, hsa-miR-548c-5p, hsa-miR-548s, hsa-miR-203a-3p, hsa-miR-6073, hsa-miR-4306

microRNA set: RNA helicase activity (GO:0003724)
